Succinyltransferases (SUCT)
Drosophila melanogaster, FlyBase gene groups

Identifier: FBgg0001242
Parent terms: subgroup of Non-aminoacyl acyltransferases (NAAAT)

Members (2):
- CG5214 (uncharacterized protein)
- Alas (Aminolevulinate synthase)
